# GO0015012 heparan sulfate proteoglycan biosynthetic process

Organism: Mus musculus
Source: miEAA, miRWalk GO mature

microRNAs (6):
mmu-miR-9-5p, mmu-miR-26a-5p, mmu-miR-30e-5p, mmu-miR-297a-5p, mmu-miR-15a-5p, mmu-miR-340-5p
